PEGINTERFERON ALFA-2A
Homo sapiens, DGIdb

Targets (29):
- NT5C2 (5'-nucleotidase, cytosolic II): PharmGKB
- TG (thyroglobulin): NCI
- VHL (von Hippel-Lindau tumor suppressor): JAX-CKB
- FGFR2 (fibroblast growth factor receptor 2): TTD
- CYP27B1 (cytochrome P450 family 27 subfamily B member 1): PharmGKB
- ABCB1 (ATP binding cassette subfamily B member 1): PharmGKB
- METTL1 (methyltransferase 1, tRNA methylguanosine): PharmGKB
- IL18 (interleukin 18): PharmGKB
- IDO1 (indoleamine 2,3-dioxygenase 1): PharmGKB
- FTO (FTO alpha-ketoglutarate dependent dioxygenase): PharmGKB
- IFNL3 (interferon lambda 3): PharmGKB
- CXCL10 (C-X-C motif chemokine ligand 10): PharmGKB
- HLA-A (major histocompatibility complex, class I, A): PharmGKB
- CTLA4 (cytotoxic T-lymphocyte associated protein 4): PharmGKB
- MICB (MHC class I polypeptide-related sequence B): PharmGKB
- HLA-B (major histocompatibility complex, class I, B): PharmGKB
- IFNA2 (interferon alpha 2): TTD
- SOCS3 (suppressor of cytokine signaling 3): PharmGKB
- OAS1 (2'-5'-oligoadenylate synthetase 1): PharmGKB
- CALR (calreticulin): CIViC
- DNAAF9 (dynein axonemal assembly factor 9): PharmGKB
- IFNL4 (interferon lambda 4 (gene/pseudogene)): PharmGKB
- NAT2 (N-acetyltransferase 2): NCI
- IFNAR1 (interferon alpha and beta receptor subunit 1): agonist; ChEMBL, TEND, TdgClinicalTrial
- SLC29A1 (solute carrier family 29 member 1 (Augustine blood group)): PharmGKB
- VDR (vitamin D receptor): PharmGKB
- IFNAR2 (interferon alpha and beta receptor subunit 2): agonist; ChEMBL, TEND, TdgClinicalTrial
- IL6 (interleukin 6): PharmGKB
- EGFR (epidermal growth factor receptor): PharmGKB
